dATP catabolic process
Escherichia coli K-12, Gene Ontology annotations

The chemical reactions and pathways resulting in the breakdown of dATP, deoxyadenosine triphosphate (2'-deoxyadenosine 5'-triphosphate).

Identifier: GO:0046061
Synonyms: dATP breakdown; dATP catabolism; dATP degradation
Parent terms: is a purine deoxyribonucleotide catabolic process; is a deoxyribonucleoside triphosphate catabolic process; is a purine deoxyribonucleoside triphosphate catabolic process; is a dATP metabolic process
Aspect: biological process
Evidence codes: IBA biological aspect of ancestor

Genes annotated directly (1):
- mazG (nucleoside triphosphate pyrophosphohydrolase): involved in, IBA
